Organism: Homo sapiens
Source: TransmiR v3, ChIP-seq

Level 2: binding at a promoter supported by high-throughput data (2):
- hsa-mir-4485
- hsa-mir-4461

Transcription factor: CDK2 (cyclin dependent kinase 2)
